# methylglyoxal synthase activity

Organism: Bos taurus
Source: Gene Ontology annotations
Aspect: molecular function
Evidence codes: IEA electronic annotation; ISS sequence or structural similarity

Catalysis of the reaction: glycerone phosphate = methylglyoxal + phosphate.

Genes annotated directly (1):
- TPI1 (triosephosphate isomerase 1): enables, IEA; ISS

Identifier: GO:0008929
Parent terms: is a carbon-oxygen lyase activity, acting on phosphates
